# positive regulation of type 2 immune response (GO:0002830)

Organism: Mus musculus
Source: miEAA, GO Annotations indirect mature

microRNAs (2):
mmu-miR-487b-3p, mmu-miR-7a-5p
